# lysophosphatidylethanolamine acyltransferase activity

Organism: Macaca mulatta
Source: Gene Ontology annotations
Aspect: molecular function
Evidence codes: IEA electronic annotation

Catalysis of the transfer of acyl groups from an acyl-CoA to lysophosphatidylethanolamine.

Genes annotated directly (1):
- LPGAT1 (lysophosphatidylglycerol acyltransferase 1): enables, IEA

Identifier: GO:0071618
Parent terms: is a lysophospholipid acyltransferase activity
